Organism: Danio rerio
Source: Alliance of Genome Resources disease annotations
Further genes annotated only to more specific terms: 456
Evidence codes: IEA electronic annotation; TAS traceable author statement

Associated genes (403):
- mif: implicated via orthology, IEA based on Mif (Rno)
- il1fma: implicated via orthology, IEA based on IL1RN (Hsa)
- tnnt2b: implicated via orthology, IEA based on up (Dme)
- casp7: marker via orthology, IEA based on Casp7 (Rno)
- selp: marker via orthology, IEA based on Selp (Rno)
- lepr: marker via orthology, IEA based on Lepr (Rno)
- serpina1: implicated via orthology, IEA based on SERPINA3 (Hsa)
- map2k6: implicated via orthology, IEA based on MAP2K6 (Hsa)
- prkcbb: implicated via orthology, IEA based on Prkcb (Rno)
- irf9: marker via orthology, IEA based on IRF9 (Hsa)
- ncam1a: marker via orthology, IEA based on NCAM1 (Hsa)
- ccl35.2: marker via orthology, IEA based on Ccl2 (Rno)
- anxa1b: marker via orthology, IEA based on Anxa1 (Rno) | implicated via orthology, IEA based on ANXA1 (Hsa)
- hif1ab: marker via orthology, IEA based on Hif1a (Rno)
- raf1b: implicated via orthology, IEA based on RAF1 (Hsa), Raf (Dme)
- slc8a1b: implicated via orthology, IEA based on Slc8a1 (Rno)
- ctnnb2: marker via orthology, IEA based on Ctnnb1 (Rno)
- chia.2 (chitinase, acidic.2): marker via orthology, IEA based on Chit1 (Rno)
- myhz2: implicated via orthology, IEA based on Mhc (Dme)
- rhoaa: marker via orthology, IEA based on Rhoa (Rno)
- pomt1: implicated via orthology, IEA based on POMT1 (Hsa)
- mhc2dcb: implicated via orthology, IEA based on HLA-DRB1 (Hsa)
- rad51: implicated via orthology, IEA based on Rad51 (Rno)
- bag3: implicated, TAS (xu083) PMID:35481478
- mhc1zba: implicated via orthology, IEA based on HFE (Hsa)
- ucp3: marker via orthology, IEA based on Ucp3 (Rno)
- mhc1uba: implicated via orthology, IEA based on HFE (Hsa)
- araf: implicated via orthology, IEA based on Raf (Dme)
- hrh3: implicated via orthology, IEA based on Hrh3 (Rno)
- jph1b: implicated via orthology, IEA based on jp (Dme)
- slc6a6b: implicated via orthology, IEA based on SLC6A6 (Hsa)
- ada: implicated via orthology, IEA based on Ada (Rno)
- adipor1b: marker via orthology, IEA based on Adipor1 (Rno)
- mbl2: implicated via orthology, IEA based on MBL2 (Hsa); IEA based on MBL2 (Hsa), Mbl1 (Rno)
- adrb1 (adrenoceptor beta 1): implicated via orthology, IEA based on Adrb1 (Rno)
- ednraa: implicated via orthology, IEA based on Ednra (Rno)
- coa6: implicated via orthology, IEA based on COA6 (Sce)
- ccr11.1: marker via orthology, IEA based on CCR2 (Hsa), CCR5 (Hsa)
- rap1ab: implicated via orthology, IEA based on Rap1a (Rno)
- nras: implicated via orthology, IEA based on Ras85D (Dme)
- ahr1a: implicated via orthology, IEA based on Ahr (Rno)
- slc9a1a: implicated via orthology, IEA based on Slc9a1 (Rno)
- caspa: marker via orthology, IEA based on Casp12 (Rno)
- crp4: marker via orthology, IEA based on Crp (Rno)
- jak2a (Janus kinase 2a): implicated via orthology, IEA based on Jak2 (Rno)
- zgc:113828: implicated via orthology, IEA based on SERPINA3 (Hsa)
- c3a.4: marker via orthology, IEA based on C3 (Rno)
- sdha: implicated via orthology, IEA based on SDH1 (Sce)
- anxa1c: marker via orthology, IEA based on Anxa1 (Rno) | implicated via orthology, IEA based on ANXA1 (Hsa)
- dtna: implicated via orthology, IEA based on DTNA (Hsa)
- slc31a1: implicated via orthology, IEA based on Ctr1A (Dme)
- dgat1b: implicated via orthology, IEA based on DGAT1 (Hsa)
- kat2a: implicated via orthology, IEA based on Gcn5 (Dme)
- tnni2a.1: implicated via orthology, IEA based on wupA (Dme)
- jupa: implicated via orthology, IEA based on JUP (Hsa)
- col18a1a: implicated via orthology, IEA based on Mp (Dme)
- cxcl8b.3: implicated via orthology, IEA based on CXCL8 (Hsa); IEA based on Cxcl6 (Rno)
- gsr: marker via orthology, IEA based on Gsr (Rno)
- myh7: implicated via orthology, IEA based on MYH7 (Hsa), Mhc (Dme)
- cast: implicated via orthology, IEA based on CAST (Hsa) | marker via orthology, IEA based on Cast (Rno)
- apex1 (apurinic/apyrimidinic endodeoxyribonuclease 1): marker via orthology, IEA based on Apex1 (Rno)
- caspb: marker via orthology, IEA based on Casp12 (Rno)
- crp7: marker via orthology, IEA based on Crp (Rno)
- atp5f1b: marker via orthology, IEA based on Atp5f1b (Rno)
- slc25a4: marker via orthology, IEA based on Slc25a4 (Rno)
- mlycd: implicated via orthology, IEA based on MLYCD (Hsa)
- cxcl8b.1: implicated via orthology, IEA based on CXCL8 (Hsa)
- mdm2: marker via orthology, IEA based on Mdm2 (Rno)
- adipor1a: marker via orthology, IEA based on Adipor1 (Rno)
- brd4: marker via orthology, IEA based on Brd4 (Rno)
- smad1: implicated via orthology, IEA based on SMAD1 (Hsa)
- slc8a1a: implicated via orthology, IEA based on Slc8a1 (Rno)
- atp2a1: implicated via orthology, IEA based on Atp2a1 (Rno)
- lum: implicated via orthology, IEA based on Lum (Rno)
- hbl2: implicated via orthology, IEA based on MBL2 (Hsa); IEA based on MBL2 (Hsa), Mbl1 (Rno)
- hmox1b: implicated via orthology, IEA based on HMOX1 (Hsa)
- tncb: marker via orthology, IEA based on Tnc (Rno)
- pdlim7: implicated via orthology, IEA based on alp-1 (Cel)
- tnnt2e: implicated via orthology, IEA based on up (Dme)
- slc22a21: implicated via orthology, IEA based on SLC22A5 (Hsa)
- doc2b: implicated via orthology, IEA based on Rph (Dme)
- acsl1b: implicated via orthology, IEA based on Acsl1 (Mmu)
- srfb: implicated via orthology, IEA based on SRF (Hsa)
- bida: marker via orthology, IEA based on Bid (Rno)
- tnni2b.2: implicated via orthology, IEA based on wupA (Dme)
- smad4a: marker via orthology, IEA based on Smad4 (Rno)
- crebbpb: marker via orthology, IEA based on Crebbp (Rno)
- rnls (renalase, FAD-dependent amine oxidase): implicated via orthology, IEA based on RNLS (Hsa)
- tnni2a.3: implicated via orthology, IEA based on wupA (Dme)
- zgc:174259 (zgc:174259): implicated via orthology, IEA based on SERPINA3 (Hsa)
- rela: implicated via orthology, IEA based on Rela (Rno)
- pcna: marker via orthology, IEA based on Pcna (Rno)
- adrb2b: implicated via orthology, IEA based on Adrb2 (Rno)
- igf1rb: marker via orthology, IEA based on Igf1r (Rno)
- cxcl8a: implicated via orthology, IEA based on CXCL8 (Hsa)
- klf15: implicated via orthology, IEA based on Klf15 (Dme)
- agla: implicated via orthology, IEA based on Agl (Rno)
- ndufs1: implicated via orthology, IEA based on Ndufs1 (Rno)
- hspa5: marker via orthology, IEA based on Hspa5 (Rno)
- ank2a: implicated via orthology, IEA based on Ank2 (Rno)
- ank2b: implicated via orthology, IEA based on Ank2 (Rno)
- c3a.2: marker via orthology, IEA based on C3 (Rno)
- oxt: implicated via orthology, IEA based on Oxt (Rno)
- vcanb: marker via orthology, IEA based on Vcan (Rno)
- kcnj8: implicated via orthology, IEA based on Kcnj8 (Rno)
- shhb: marker via orthology, IEA based on Shh (Rno)
- ncam1b: marker via orthology, IEA based on NCAM1 (Hsa)
- cmlc1: implicated via orthology, IEA based on MYL4 (Hsa), Myl4 (Rno); IEA based on MYL4 (Hsa)
- si:ch211-186e20.7: implicated via orthology, IEA based on SERPINA3 (Hsa)
- ppargc1a: implicated via orthology, IEA based on Ppargc1a (Mmu)
- cxcr4a: implicated via orthology, IEA based on Cxcr4 (Mmu)
- chia.3: marker via orthology, IEA based on Chit1 (Rno)
- tnfa: marker via orthology, IEA based on Tnf (Rno)
- prkg1a: implicated via orthology, IEA based on Prkg1 (Rno)
- bnip3: implicated via orthology, IEA based on Bnip3 (Rno)
- serpina7: implicated via orthology, IEA based on SERPINA3 (Hsa)
- tnnt3a: implicated via orthology, IEA based on up (Dme)
- gcgb: implicated via orthology, IEA based on GCG (Hsa)
- prkcba: implicated via orthology, IEA based on Prkcb (Rno)
- il6r: implicated via orthology, IEA based on IL6R (Hsa)
- ankrd1a: marker via orthology, IEA based on Ankrd1 (Rno)
- tnni4b.2: implicated via orthology, IEA based on wupA (Dme)
- hbl4: implicated via orthology, IEA based on MBL2 (Hsa), Mbl1 (Rno); IEA based on MBL2 (Hsa)
- tek: marker via orthology, IEA based on Tek (Rno)
- kat2b: implicated via orthology, IEA based on Gcn5 (Dme)
- epas1a: implicated via orthology, IEA based on EPAS1 (Hsa)
- tnca: marker via orthology, IEA based on Tnc (Rno)
- jak2b (Janus kinase 2b): implicated via orthology, IEA based on Jak2 (Rno)
- si:ch73-383l1.1: implicated via orthology, IEA based on Egfr (Dme) | marker via orthology, IEA based on Erbb4 (Rno)
- ank1a: implicated via orthology, IEA based on Ank1 (Rno)
- igf1ra: marker via orthology, IEA based on Igf1r (Rno)
- qrsl1: implicated via orthology, IEA based on HER2 (Sce)
- nos2b: marker via orthology, IEA based on Nos2 (Rno)
- fkbp1b: marker via orthology, IEA based on Fkbp1b (Rno)
- hif1aa: marker via orthology, IEA based on Hif1a (Rno)
- edn1: marker via orthology, IEA based on Edn1 (Rno)
- anxa1d: implicated via orthology, IEA based on ANXA1 (Hsa) | marker via orthology, IEA based on Anxa1 (Rno)
- mfn2: marker via orthology, IEA based on Mfn2 (Rno)
- prkn: implicated via orthology, IEA based on park (Dme)
- hrasb: implicated via orthology, IEA based on Ras85D (Dme)
- bada: marker via orthology, IEA based on Bad (Rno)
- casr (calcium sensing receptor): implicated via orthology, IEA based on Casr (Rno)
- timp4.2: marker via orthology, IEA based on Timp4 (Rno)
- notch1b: marker via orthology, IEA based on Notch1 (Rno)
- myhc4: implicated via orthology, IEA based on Mhc (Dme)
- ece1 (endothelin converting enzyme 1): marker via orthology, IEA based on Ece1 (Rno)
- sod2: implicated via orthology, IEA based on SOD2 (Hsa)
- hmgb1a: implicated via orthology, IEA based on Hmgb1 (Rno)
- gpx3: marker via orthology, IEA based on GPX3 (Hsa)
- epas1b: implicated via orthology, IEA based on EPAS1 (Hsa)
- ccl38.6: marker via orthology, IEA based on Ccl2 (Rno)
- hsp70.3 (heat shock cognate 70-kd protein, tandem duplicate 3): marker via orthology, IEA based on Hspa1b (Rno)
- casp3a: implicated via orthology, IEA based on Casp3 (Rno)
- lepa: marker via orthology, IEA based on Lep (Rno)
- nos1: marker via orthology, IEA based on Nos1 (Rno)
- mki67: implicated via orthology, IEA based on Mki67 (Rno)
- map3k7: marker via orthology, IEA based on Map3k7 (Rno)
- gnai2a: marker via orthology, IEA based on Gnai2 (Rno)
- col15a1a: implicated via orthology, IEA based on Mp (Dme)
- myd88: implicated via orthology, IEA based on Myd88 (Rno)
- alox5b.2 (arachidonate 5-lipoxygenase b, tandem duplicate 2): implicated via orthology, IEA based on Alox5 (Rno)
- phactr1: marker via orthology, IEA based on PHACTR1 (Hsa)
- tnnt2d: implicated via orthology, IEA based on up (Dme)
- badb: marker via orthology, IEA based on Bad (Rno)
- rhocb: marker via orthology, IEA based on Rhoa (Rno)
- hmgb1b: implicated via orthology, IEA based on Hmgb1 (Rno)
- myca: marker via orthology, IEA based on Myc (Rno)
- becn1: implicated via orthology, IEA based on Becn1 (Rno)
- cflara: marker via orthology, IEA based on Cflar (Rno)
- mapk1: implicated via orthology, IEA based on Mapk1 (Rno)
- sfrp2: marker via orthology, IEA based on Sfrp2 (Rno)
- sh2b3: implicated via orthology, IEA based on Sh2b3 (Rno)
- apcs: marker via orthology, IEA based on Crp (Rno)
- erbb4a: implicated via orthology, IEA based on Egfr (Dme) | marker via orthology, IEA based on Erbb4 (Rno)
- tnnt2a: implicated, TAS (fdu108) PMID:31796423 | implicated via orthology, IEA based on up (Dme)
- atf3: marker via orthology, IEA based on Atf3 (Rno)
- tnni2b.1: implicated via orthology, IEA based on wupA (Dme)
- agtr1b: marker via orthology, IEA based on Agtr1a (Rno)
- tnnt1: implicated via orthology, IEA based on up (Dme)
- zgc:174260: implicated via orthology, IEA based on SERPINA3 (Hsa)
- amn: implicated via orthology, IEA based on Amnionless (Dme)
- gsk3ba: implicated via orthology, IEA based on Gsk3b (Rno)
- tlr4ba: implicated via orthology, IEA based on Tlr4 (Rno)
- got1: marker via orthology, IEA based on Got1 (Rno)
- il1b: marker via orthology, IEA based on Il1b (Rno)
- aifm1: marker via orthology, IEA based on Aifm1 (Rno)
- rhoca: marker via orthology, IEA based on Rhoa (Rno)
- mhc2dgb: implicated via orthology, IEA based on HLA-DRB1 (Hsa)
- cfl1: marker via orthology, IEA based on Cfl1 (Rno)
- erbb2: marker via orthology, IEA based on Erbb2 (Rno) | implicated via orthology, IEA based on Egfr (Dme)
- atp5f1d: marker via orthology, IEA based on Atp5f1d (Rno)
- pdia3: marker via orthology, IEA based on Pdia3 (Rno)
- tgfb1a: marker via orthology, IEA based on Tgfb1 (Rno)
- sco2: implicated via orthology, IEA based on SCO2 (Sce)
- tafazzin: implicated via orthology, IEA based on Tafazzin (Mmu)
- hrasa: implicated via orthology, IEA based on Ras85D (Dme)
- timp2a (TIMP metallopeptidase inhibitor 2a): marker via orthology, IEA based on Timp2 (Rno)
- tshr (thyroid stimulating hormone receptor): implicated via orthology, IEA based on TSHR (Hsa)
- egfra: implicated via orthology, IEA based on Egfr (Dme)
- hsp90aa1.2: marker via orthology, IEA based on Hsp90aa1 (Rno)
- mb: implicated via orthology, IEA based on Mb (Rno)
- atp2a2a: marker via orthology, IEA based on Atp2a2 (Rno)
- timp4.3 (TIMP metallopeptidase inhibitor 4, tandem duplicate 3): marker via orthology, IEA based on Timp4 (Rno)
- stat1a: implicated via orthology, IEA based on Stat1 (Rno)
- uts2a: marker via orthology, IEA based on UTS2 (Hsa), Uts2 (Rno) | implicated via orthology, IEA based on Uts2 (Rno)
- tnni1c (troponin I, skeletal, slow c): implicated via orthology, IEA based on wupA (Dme)
- s100b: marker via orthology, IEA based on S100b (Rno)
- btg2: marker via orthology, IEA based on Btg2 (Rno)
- hspa1b (heat shock protein family A (Hsp70) member 1B): marker via orthology, IEA based on Hspa1b (Rno)
- casq2: implicated via orthology, IEA based on Casq2 (Rno)
- adipoqb: implicated via orthology, IEA based on ADIPOQ (Hsa) | marker via orthology, IEA based on Adipoq (Rno); IEA based on ADIPOQ (Hsa)
- mhc1zda: implicated via orthology, IEA based on HFE (Hsa)
- akt2: implicated via orthology, IEA based on Akt2 (Rno)
- ccl38.1: marker via orthology, IEA based on Ccl2 (Rno)
- aglb: implicated via orthology, IEA based on Agl (Rno)
- serpine1 (serpin peptidase inhibitor, clade E (nexin, plasminogen activator inhibitor type 1), member 1): implicated via orthology, IEA based on Serpine1 (Rno)
- myhz1.1l: implicated via orthology, IEA based on Mhc (Dme)
- lrp1ab: implicated via orthology, IEA based on Lrp1 (Mmu)
- fas: implicated via orthology, IEA based on Fas (Rno)
- tnni1a: implicated via orthology, IEA based on wupA (Dme)
- fxn: implicated via orthology, IEA based on FXN (Hsa)
- smad3a: implicated via orthology, IEA based on Smad3 (Rno)
- pecam1b: implicated via orthology, IEA based on Pecam1 (Rno)
- si:ch73-208g10.1: marker via orthology, IEA based on Icam1 (Rno)
- pawr (PRKC, apoptosis, WT1, regulator): implicated via orthology, IEA based on Pawr (Rno)
- acsl1a: implicated via orthology, IEA based on Acsl1 (Mmu)
- plcd1b: implicated via orthology, IEA based on Plcd1 (Rno)
- erbb4b: marker via orthology, IEA based on Erbb4 (Rno) | implicated via orthology, IEA based on Egfr (Dme)
- ankrd1b: marker via orthology, IEA based on Ankrd1 (Rno)
- chia.4: marker via orthology, IEA based on Chit1 (Rno)
- il10: marker via orthology, IEA based on Il10 (Rno)
- tbx20: implicated via orthology, IEA based on H15 (Dme), mid (Dme)
- alox5b.1: implicated via orthology, IEA based on Alox5 (Rno)
- smyhc3: implicated via orthology, IEA based on MYH7 (Hsa), Mhc (Dme)
- jph2: implicated via orthology, IEA based on jp (Dme)
- akt1: implicated via orthology, IEA based on Akt1 (Rno)
- myhz1.2: implicated via orthology, IEA based on Mhc (Dme)
- ppp3cb: implicated via orthology, IEA based on Pp2B-14D (Dme)
- ucp2: marker via orthology, IEA based on Ucp2 (Rno)
- c3a.1: marker via orthology, IEA based on C3 (Rno)
- nox1: marker via orthology, IEA based on Nox1 (Rno)
- jupb: implicated via orthology, IEA based on JUP (Hsa)
- myhz1.1: implicated via orthology, IEA based on Mhc (Dme)
- pparab: implicated via orthology, IEA based on Ppara (Rno)
- sele: marker via orthology, IEA based on Selp (Rno)
- nfkbiab: implicated via orthology, IEA based on Nfkbia (Rno)
- crp3: marker via orthology, IEA based on Crp (Rno)
- doc2a: implicated via orthology, IEA based on Rph (Dme)
- hmox1a: implicated via orthology, IEA based on HMOX1 (Hsa), Hmox1 (Rno) | marker via orthology, IEA based on Hmox1 (Rno)
- prkcda: marker via orthology, IEA based on Prkcd (Rno)
- myhb: implicated via orthology, IEA based on Mhc (Dme)
- rph3aa: implicated via orthology, IEA based on Rph (Dme)
- tnni1d: implicated via orthology, IEA based on wupA (Dme)
- p2ry12: implicated via orthology, IEA based on P2RY12 (Hsa)
- mapk8b: marker via orthology, IEA based on Mapk8 (Rno)
- hsp70l: marker via orthology, IEA based on Hspa1b (Rno)
- srfa: implicated via orthology, IEA based on SRF (Hsa)
- slc6a6a: implicated via orthology, IEA based on SLC6A6 (Hsa)
- mapk3 (mitogen-activated protein kinase 3): implicated via orthology, IEA based on Mapk3 (Rno)
- hbl1: implicated via orthology, IEA based on MBL2 (Hsa), Mbl1 (Rno); IEA based on MBL2 (Hsa)
- smyhc2: implicated via orthology, IEA based on MYH7 (Hsa), Mhc (Dme)
- zgc:153993: marker via orthology, IEA based on Bax (Rno)
- icam3: marker via orthology, IEA based on Icam1 (Rno)
- gcga: implicated via orthology, IEA based on GCG (Hsa)
- casp8 (caspase 8, apoptosis-related cysteine peptidase): marker via orthology, IEA based on Casp8 (Rno)
- mylk2: marker via orthology, IEA based on Mylk2 (Rno)
- ifng1r: implicated via orthology, IEA based on Ifng (Mmu)
- htt: implicated via orthology, IEA based on HTT (Hsa)
- col18a1b (collagen type XVIII alpha 1 chain b): implicated via orthology, IEA based on Mp (Dme)
- tnni2a.4: implicated via orthology, IEA based on wupA (Dme)
- plcd1a: implicated via orthology, IEA based on Plcd1 (Rno)
- rhoac: marker via orthology, IEA based on Rhoa (Rno)
- prkcdb: marker via orthology, IEA based on Prkcd (Rno)
- sphk2: implicated via orthology, IEA based on Sk1 (Dme)
- nfe2l2a: marker via orthology, IEA based on Nfe2l2 (Rno)
- ctnnb1: marker via orthology, IEA based on Ctnnb1 (Rno)
- acvr2ba: implicated via orthology, IEA based on ACVR2B (Hsa)
- tnni1b: implicated via orthology, IEA based on wupA (Dme)
- ednrbb: implicated via orthology, IEA based on Ednrb (Rno)
- timp2b: marker via orthology, IEA based on Timp2 (Rno)
- mhc1uma: implicated via orthology, IEA based on HFE (Hsa)
- cnr2 (cannabinoid receptor 2): implicated via orthology, IEA based on Cnr2 (Rno)
- raf1a: implicated via orthology, IEA based on RAF1 (Hsa)
- vcam1b: marker via orthology, IEA based on Vcam1 (Rno)
- atp7a: implicated via orthology, IEA based on Atp7a (Rno)
- nfe2l1b: marker via orthology, IEA based on Nfe2l1 (Rno)
- mmp9: marker via orthology, IEA based on MMP9 (Hsa)
- cat: marker via orthology, IEA based on Cat (Rno)
- ptgs2a: implicated via orthology, IEA based on Ptgs2 (Rno)
- npy1r: marker via orthology, IEA based on Npy1r (Rno)
- mhc1zja: implicated via orthology, IEA based on HFE (Hsa)
- gatb: implicated via orthology, IEA based on PET112 (Sce)
- mhc1zfa: implicated via orthology, IEA based on HFE (Hsa)
- ldb3a (LIM domain binding 3a): implicated via orthology, IEA based on alp-1 (Cel)
- shha (sonic hedgehog signaling molecule a): marker via orthology, IEA based on Shh (Rno)
- sod1 (superoxide dismutase 1, soluble): implicated via orthology, IEA based on SOD1 (Hsa), Sod1 (Rno)
- avp: implicated via orthology, IEA based on Oxt (Rno)
- tert: marker via orthology, IEA based on Tert (Rno)
- desma: implicated via orthology, IEA based on Des (Mmu)
- mhc1zea: implicated via orthology, IEA based on HFE (Hsa)
- myl4: implicated via orthology, IEA based on MYL4 (Hsa), Myl4 (Rno); IEA based on MYL4 (Hsa)
- smyhc1: implicated via orthology, IEA based on MYH7 (Hsa), Mhc (Dme)
- mcu: implicated, TAS (la2434) PMID:33424641
- col15a1b: implicated via orthology, IEA based on Mp (Dme)
- esr1: implicated via orthology, IEA based on Esr1 (Rno)
- asah2: implicated via orthology, IEA based on CDase (Dme)
- slc2a1a: marker via orthology, IEA based on Slc2a1 (Rno)
- arrb2b: marker via orthology, IEA based on Arrb2 (Rno)
- ucn1: implicated via orthology, IEA based on Ucn (Rno)
- rap1aa: implicated via orthology, IEA based on Rap1a (Rno)
- casp3b: implicated via orthology, IEA based on Casp3 (Rno)
- erbb3b: implicated via orthology, IEA based on Egfr (Dme)
- ep300a (EP300 lysine acetyltransferase a): marker via orthology, IEA based on EP300 (Hsa)
- ppardb: implicated via orthology, IEA based on Ppard (Rno)
- slc9a1b (solute carrier family 9 member A1b): implicated via orthology, IEA based on Slc9a1 (Rno)
- baxa (BCL2 associated X, apoptosis regulator a): marker via orthology, IEA based on Bax (Rno)
- mhc2dbb: implicated via orthology, IEA based on HLA-DRB1 (Hsa)
- cnr1 (cannabinoid receptor 1): implicated via orthology, IEA based on Cnr1 (Rno)
- pparaa: implicated via orthology, IEA based on Ppara (Rno)
- zgc:55558: implicated via orthology, IEA based on Ras85D (Dme)
- uts2b: marker via orthology, IEA based on UTS2 (Hsa), Uts2 (Rno) | implicated via orthology, IEA based on Uts2 (Rno)
- nos2a: marker via orthology, IEA based on Nos2 (Rno)
- tp53: marker via orthology, IEA based on Tp53 (Rno)
- serping1: implicated via orthology, IEA based on SERPING1 (Hsa)
- ednrab: implicated via orthology, IEA based on Ednra (Rno)
- bcl2l1 (BCL2 like 1): implicated via orthology, IEA based on Bcl2l1 (Rno)
- sparc (secreted protein, acidic, cysteine-rich (osteonectin)): implicated via orthology, IEA based on SPARC (Dme)
- crp6: marker via orthology, IEA based on Crp (Rno)
- ptgs2b: implicated via orthology, IEA based on Ptgs2 (Rno)
- stat3: implicated via orthology, IEA based on Stat3 (Rno)
- myh6: implicated via orthology, IEA based on Mhc (Dme)
- ednrba: implicated via orthology, IEA based on Ednrb (Rno)
- erbb3a: implicated via orthology, IEA based on Egfr (Dme)
- desmb: implicated via orthology, IEA based on Des (Mmu)
- cxcr4b: implicated via orthology, IEA based on Cxcr4 (Mmu)
- myh7l: implicated via orthology, IEA based on MYH7 (Hsa), Mhc (Dme)
- adam10b: marker via orthology, IEA based on Adam10 (Rno)
- anxa1a: marker via orthology, IEA based on Anxa1 (Rno) | implicated via orthology, IEA based on ANXA1 (Hsa)
- gapdh: marker via orthology, IEA based on Gapdh (Rno)
- gnai2b: marker via orthology, IEA based on Gnai2 (Rno)
- caspbl: marker via orthology, IEA based on Casp12 (Rno)
- il6: implicated via orthology, IEA based on Il6 (Rno)
- serpina1l (serine (or cysteine) proteinase inhibitor, clade A (alpha-1 antiproteinase, antitrypsin), member 1, like): implicated via orthology, IEA based on SERPINA3 (Hsa)
- ank1b: implicated via orthology, IEA based on Ank1 (Rno)
- rhoab (ras homolog gene family, member Ab): marker via orthology, IEA based on Rhoa (Rno)
- si:ch211-117k10.3: implicated via orthology, IEA based on Klf15 (Dme)
- tnni2a.2: implicated via orthology, IEA based on wupA (Dme)
- ppp3ccb: implicated via orthology, IEA based on Pp2B-14D (Dme)
- smad3b: implicated via orthology, IEA based on Smad3 (Rno)
- slc22a5: implicated via orthology, IEA based on SLC22A5 (Hsa)
- hsp90aa1.1: marker via orthology, IEA based on Hsp90aa1 (Rno)
- dgat1a: implicated via orthology, IEA based on DGAT1 (Hsa)
- xiap: marker via orthology, IEA based on Xiap (Rno)
- oprd1b: implicated via orthology, IEA based on Oprd1 (Rno)
- chia.1: marker via orthology, IEA based on Chit1 (Rno)
- ifng1: implicated via orthology, IEA based on Ifng (Mmu)
- h2ax: implicated via orthology, IEA based on H2ax (Rno)
- hsp90b1 (heat shock protein 90 beta family member 1): marker via orthology, IEA based on Hsp90b1 (Rno)
- tnnt2c: implicated via orthology, IEA based on up (Dme)
- angpt2a: marker via orthology, IEA based on Angpt2 (Rno)
- itga7: implicated via orthology, IEA based on Itga7 (Rno)
- blk: marker via orthology, IEA based on Blk (Rno)
- smad4b: marker via orthology, IEA based on Smad4 (Rno)
- mhc2d8.45b1: implicated via orthology, IEA based on HLA-DRB1 (Hsa)
- pdlim5b: implicated via orthology, IEA based on alp-1 (Cel)
- sparcl1: implicated via orthology, IEA based on SPARC (Dme)
- atp6v0d1: implicated via orthology, IEA based on Atp6v0d1 (Mmu)
- mmp2: marker via orthology, IEA based on MMP2 (Hsa), Mmp2 (Rno)
- suv39h1a: implicated via orthology, IEA based on Suv39h1 (Rno)
- nrip1a: implicated via orthology, IEA based on NRIP1 (Hsa)
- adrb2a (adrenoceptor beta 2, surface a): implicated via orthology, IEA based on Adrb2 (Rno)
- ppp1r13l: implicated via orthology, IEA based on PPP1R13L (Hsa)
- pdlim5a: implicated via orthology, IEA based on alp-1 (Cel)
- adipoqa: marker via orthology, IEA based on Adipoq (Rno); IEA based on ADIPOQ (Hsa) | implicated via orthology, IEA based on ADIPOQ (Hsa)
- thbs1a: marker via orthology, IEA based on Thbs1 (Rno)
- tnni4b.3: implicated via orthology, IEA based on wupA (Dme)
- crebbpa (CREB binding lysine acetyltransferase a): marker via orthology, IEA based on Crebbp (Rno)
- ccr2: marker via orthology, IEA based on CCR2 (Hsa), CCR5 (Hsa), CX3CR1 (Hsa)
- ahr1b: implicated via orthology, IEA based on Ahr (Rno)
- bcl2a: marker via orthology, IEA based on Bcl2 (Rno)
- jund: marker via orthology, IEA based on JUND (Hsa)
- mycb: marker via orthology, IEA based on Myc (Rno)
- nono: implicated via orthology, IEA based on NONO (Hsa)
- nrip1b: implicated via orthology, IEA based on NRIP1 (Hsa)
- lrp1aa: implicated via orthology, IEA based on Lrp1 (Mmu)
- pld2: implicated via orthology, IEA based on Pld2 (Rno)
- slc4a1a: implicated, TAS (tr265) PMID:27642634
- mhc2dab: implicated via orthology, IEA based on HLA-DRB1 (Hsa)
- pln1: implicated via orthology, IEA based on Pln (Rno)
- hsp70.1: marker via orthology, IEA based on Hspa1b (Rno)
- rragca: implicated, TAS (xu087) PMID:34071043
- tnnt3b: implicated via orthology, IEA based on up (Dme)
- polg: implicated via orthology, IEA based on POLG (Hsa)
- hdac3: implicated via orthology, IEA based on HDAC3 (Dme)
- mapk8a: marker via orthology, IEA based on Mapk8 (Rno)
- pik3cg: marker via orthology, IEA based on PIK3CG (Hsa)
- mhc1zca: implicated via orthology, IEA based on HFE (Hsa)
- map1lc3a: marker via orthology, IEA based on Map1lc3a (Rno)
- tab2 (TGF-beta activated kinase 1 (MAP3K7) binding protein 2): implicated via orthology, IEA based on TAB2 (Hsa)
- alox5b.3: implicated via orthology, IEA based on Alox5 (Rno)
- chia.5: marker via orthology, IEA based on Chit1 (Rno)
- ep300b: marker via orthology, IEA based on EP300 (Hsa)
- myhz1.3: implicated via orthology, IEA based on Mhc (Dme)

Disease: cardiomyopathy
A heart disease and a myopathy that is characterized by deterioration of the function of the heart muscle.
Identifier: DOID:0050700
Synonyms: cardiomyopathies; cardiomyopathy with or without skeletal myopathy; Myocardial Disease; Myocardial Diseases; Myocardiopathies; Myocardiopathy
Parent terms: is a heart disease
Child terms with annotated genes: Keshan disease (5); Danon disease (1); intrinsic cardiomyopathy (537); neurodevelopmental disorder with cardiomyopathy, spasticity, and brain abnormalities (1); adult-onset myofibrillar myopathy 2A (4); mitochondrial DNA depletion syndrome 12a (1); Sengers syndrome (6); mitochondrial DNA depletion syndrome 12b (4); congenital myopathy 5 (2); autosomal recessive limb-girdle muscular dystrophy type 2D (2); linear skin defects with multiple congenital anomalies 3 (1); Uruguay faciocardiomusculoskeletal syndrome (2); endocardial fibroelastosis (23); endomyocardial fibrosis (7); Kearns-Sayre syndrome (1); systemic primary carnitine deficiency disease (3); extrinsic cardiomyopathy (90); myocarditis (82); Atrial Dilation and Standstill (3)
